Adinazolam
Homo sapiens, Harmonizome dataset DrugBank Drug Targets

A triazolo[4,3-a][1,4]benzodiazepine having a dimethylaminomethyl group at the 1-position, a phenyl group at the 6-position and a chloro substituent at the 8-position. (Chemical Entities of Biological Interest Ontology, CHEBI_251412)

Link: http://www.drugbank.ca/drugs/DB00546
Set type: drug
Association: protein-drug associations by manual literature curation
Measurement: association by literature curation

Genes (17):
CYP2C19, GABRA1, GABRA2, GABRA3, GABRA5, GABRB1, GABRB2, GABRB3, GABRD, GABRE, GABRG1, GABRG2, GABRG3, GABRP, GABRR1, GABRR2, GABRR3
